Organism: Bos taurus
Source: Gene Ontology annotations
Aspect: cellular component
Evidence codes: IEA electronic annotation

Genes annotated directly (1):
- YWHAH (tyrosine 3-monooxygenase/tryptophan 5-monooxygenase activation protein eta): is active in, IEA

GO term: cerebellar granule cell to Purkinje cell synapse
A synapse of a granule cell fiber onto the dendrites of a Purkinje cell in cerebellum.
Identifier: GO:0150048
Synonyms: cerebellar parallel fiber to Purkinje cell synapse
Parent terms: is a asymmetric, glutamatergic, excitatory synapse
